GO term: T cell extravasation
Species: Xenopus tropicalis
Database: Gene Ontology annotations
Description: The migration of a T cell from the blood vessels into the surrounding tissue.
Identifier: GO:0072683
Synonyms: T lymphocyte extravasation; T-cell extravasation; T-lymphocyte extravasation
Parent terms: is a cellular extravasation; is a T cell migration
Aspect: biological process
Evidence codes: IBA biological aspect of ancestor

Genes annotated directly (1):
- cd99 (CD99 molecule (Xg blood group)): involved in, IBA
